Organism: Homo sapiens
Source: Enrichr library BioPlex 2017
Set type: proteins that physically interact with the named protein or belong to its complex
Resource: http://bioplex.hms.harvard.edu/

Genes (43):
- PPP4R3B (protein phosphatase 4 regulatory subunit 3B)
- PHKG2 (phosphorylase kinase catalytic subunit gamma 2)
- PBXIP1 (PBX homeobox interacting protein 1)
- IARS1 (isoleucyl-tRNA synthetase 1)
- DIAPH3 (diaphanous related formin 3)
- PRMT9 (protein arginine methyltransferase 9)
- PEX19 (peroxisomal biogenesis factor 19)
- CCNT1 (cyclin T1)
- GEMIN5 (gem nuclear organelle associated protein 5)
- USP28 (ubiquitin specific peptidase 28)
- IFRD1 (interferon related developmental regulator 1)
- GEMIN2 (gem nuclear organelle associated protein 2)
- HOOK3 (hook microtubule tethering protein 3)
- MSTO1 (misato mitochondrial distribution and morphology regulator 1)
- PDCD4 (programmed cell death 4)
- SPAG9 (sperm associated antigen 9)
- HAUS7 (HAUS augmin like complex subunit 7)
- RARS1 (arginyl-tRNA synthetase 1)
- SETX (senataxin)
- TNPO3 (transportin 3)
- IPO11 (importin 11)
- DARS1 (aspartyl-tRNA synthetase 1)
- CIP2A (cellular inhibitor of PP2A)
- XPO4 (exportin 4)
- SUGP1 (SURP and G-patch domain containing 1)
- IPO7 (importin 7)
- EIF4G3 (eukaryotic translation initiation factor 4 gamma 3)
- COG5 (component of oligomeric golgi complex 5)
- HEATR3 (HEAT repeat containing 3)
- STK11IP (serine/threonine kinase 11 interacting protein)
- INTS3 (integrator complex subunit 3)
- MIGA1 (mitoguardin 1)
- TNPO2 (transportin 2)
- HIP1R (huntingtin interacting protein 1 related)
- IPO9 (importin 9)
- STAG2 (STAG2 cohesin complex component)
- TFIP11 (tuftelin interacting protein 11)
- PHKA1 (phosphorylase kinase regulatory subunit alpha 1)
- ADSL (adenylosuccinate lyase)
- RGPD5 (RANBP2 like and GRIP domain containing 5)
- INIP (INTS3 and NABP interacting protein)
- PNO1 (partner of NOB1 homolog)
- WAPL (WAPL cohesin release factor)

Gene list: COMTD1
